Relations of Homo sapiens DCHS1 in curated interaction databases, through Pathway Commons

DCHS1 interacts with B4GALT2 (BioGRID) [PMID 33961781]; CDH16 (BioGRID) [PMID 33961781]; DCANP1 (BioGRID) [PMID 33961781]; DYRK1A (IntAct/BioGRID) [PMID 26949739]; LIX1L (BioGRID) [PMID 33961781]; LLCFC1 (BioGRID) [PMID 33961781]; NUP210P1 (BioGRID) [PMID 33961781]; PCDHGA6 (BioGRID) [PMID 33961781]; PCDHGA7 (BioGRID) [PMID 33961781]; PCDHGB1 (IntAct/BioGRID) [PMID 28514442, 33961781]; PPIAL4G (IntAct/BioGRID) [PMID 28514442, 33961781]; RYK (BioGRID) [PMID 21875946, 33961781]; SPSB4 (BioGRID) [PMID 33961781]; TRIM67 (BioGRID) [PMID 36215168]; XAGE1A (IntAct/BioGRID) [PMID 28514442]; XAGE1B (IntAct/BioGRID) [PMID 28514442].